Organism: Homo sapiens
Source: GeneSigDB
Tissue: Lymphoma
Study organism: Human
Platform: affy_U133Plus2
Source paper: PMID 15897243, Table11

Genes (54):
RRAS, TSPAN31, CUL1, CASP2, DUSP22, JUNB, BIRC2, CASP6, RELB, NFKBIA, MYC, BIRC3, KLF4, TGFB1, BIRC5, DLEU2, DIDO1, ACTB, STK17A, TLR4, VEGFA, MCL1, GADD45A, MAPK14, BCL3,
TGFBR2, CUL4A, MAP2K5, BNIP1, MAP3K1, SKP2, BCL2, NRAS, FOXO1, BNIP2, DHPS, CYCS, DNAAF4, DEDD2, PIK3C2A, BAK1, BID, JUN, NFKB2, REL, GAS6, CFLAR, PDCD5, IL6R, BRAF,
RRAS2, FGFR3, STK3, MYCBP

Signature: Lymphoma_Zhu05_61genes
Table 1. Microarray analysis of mRNA expression in a comparison of FRS-transfected cells and control *The log scale used is base 2.
cWilcoxon?s signed rank test was used to calculate the change P value. The P value ranges in scale from 0.0 to 1.0 and provides a measure of the likelihood of
change and direction. Values close to 0.0 indicate likelihood for an increase in transcript expression level in the experiment array compared with the baseline 
whereas values close to 1.0 indicate likelihood for a decrease in transcript expression level. Values near 0.5 indicate a weak likelihood for change in either
direction.
